negative regulation of nucleic acid-templated transcription
Homo sapiens, Harmonizome dataset GO Biological Process Annotations

Any process that stops, prevents or reduces the frequency, rate or extent of nucleic acid-templated transcription. (Gene Ontology, GO_1903507)

Link: http://amigo.geneontology.org/amigo/term/GO:1903507
Set type: biological process
Association: gene-biological process associations from curated gene annotations
Measurement: association by literature curation

Genes (975):
FNIP2, LEP, SNCA, PHB1, CNOT1, ZNF85, DAP, PCGF6, RITA1, ZSCAN10, SMURF2, PA2G4, DNMT3A, SOX18, MDM4, HOXA7, MXI1, VAX1, TWIST2, HNRNPA2B1, TCF3, KLF12, ATXN1, JUNB, NRIP1,
RIOX2, EID2, SCX, HEY2, JDP2, PFDN5, FEZF1, TFCP2L1, SCMH1, IL4, FEV, ZEB2, RFX5, NKX6-2, ZNF148, PHF14, AEBP2, BCOR, GLI2, CALR, ZNF431, SCRT1, CHMP1A, TSHZ3, BCL3,
EN1, ZNF746, TNRC18, MLXIPL, SALL4, SP100, NACC1, SAP30, AHRR, IFI27, SMARCA2, LPIN1, WNT11, NFE2L3, SIM2, MYOCD, ZNF157, FZD1, DUSP22, MECOM, CEBPA, SHOX2, POU4F1, ELK3, NR1I3,
DMAP1, GFI1, DMRT1, HSF1, CBX4, TP63, ZBTB14, PPID, ESX1, BCL6B, HEYL, MEPCE, NR2E3, CHCHD3, FOXS1, ZBTB32, PAX6, TRIM37, PRAME, TSC22D3, PURB, MSC, NR0B1, CDX4, CIART,
PAX3, CBFA2T2, MXD1, UBP1, BHLHE22, NPAS1, TFAP2B, GAS6, RUNX2, NR1H3, RELA, GSC, ZHX1, ZNF345, SOX5, FOXA1, ING4, CAV1, SMO, CTNNB1, ARID5B, RASD1, USP2, FGFR3, IRF3,
NFKB2, PIAS4, SMAD7, ZMYND11, SATB2, TNP1, BASP1, CTBP2, NOG, ATXN1L, DICER1, MKX, AKIRIN2, JAZF1, NFIL3, SOX10, TBX20, TBPL2, NFXL1, SETDB2, SSX1, SUPT5H, SMAD2, TRIM11, BCL7A,
TBXT, NOC2L, POU1F1, CTR9, NKX2-5, FGF9, PER3, NR1H2, DNAJA3, ETV7, ZKSCAN3, SIN3A, CASP8AP2, PRDX5, KANK2, GATA6, YLPM1, ZNF174, TBX18, BTRC, ARID4A, NR1I2, RB1, PDCD4, NEUROD2,
DLL4, STAT1, STRN3, PRICKLE1, PSMC5, NR1H4, PRAMEF22, POU2F1, KLF11, HELLS, NELFCD, NCOR2, EHMT2, ZNF219, SAP130, PSMD10, MDM2, NIPBL, ZNF24, SMARCA5, IFI16, TIMELESS, DEDD2, ELF3, NACC2,
MDFI, RECQL5, MYBBP1A, HSPA8, SHH, SUV39H1, MACROH2A1, ZEB1, REST, LHX9, CIRSR, OTUD7B, NRG1, TSC22D4, USP9X, FLNA, DNAJB5, ID3, DRD3, DDX5, CD38, RPS14, CDYL, SUV39H2, MED25,
ADIPOQ, DNAJC17, HES5, SKOR2, DMBX1, PRAMEF2, TWIST1, HOXB3, ZBTB38, YBX1, CBFA2T3, ZBTB33, ZBTB42, DNMT3L, PRDM16, KHDRBS1, ZNF281, CLOCK, EPC1, MSX2, TAF1C, NSD3, ZFHX3, NKX3-1, SUFU,
SUMO1, SPDEF, TLE2, PURA, E2F6, MAP2K5, CBX6, ISL1, FNIP1, ELK4, LOXL2, ZFPM1, CREBBP, GLIS3, SPEN, TRIM27, HCFC1, HOMEZ, PPARGC1B, SAMD11, SALL2, NSD1, ZNF536, RNF168, ATRX,
PAX5, RAMP3, ZNF189, ZHX3, MAP3K10, KMT5A, TCP10L, TFEC, ZBTB4, TAF1A, MBD1, SEMA4D, TBP, TAF3, ZFP57, TCF25, HES7, TP53, RFX3, MEF2A, IRF7, PRDM5, NANOG, GMNN, LDB1,
SMAD4, PRDM1, NR2F2, DDX20, GZF1, FOXD1, IFNA2, LRP8, ASCL2, LCOR, ERF, MLX, BPTF, CIPC, GATA1, PML, SMARCA4, RBL1, TAGLN3, MACROH2A2, IKZF4, PRRX1, HBZ, NFIC, BACH1,
TFAP4, SOX7, DNMT3B, HDAC6, HES1, MSX1, OVOL2, CDK5R1, PPARD, BACH2, CC2D1B, E4F1, ZNF136, DCAF1, TSG101, FOXL2, SOX11, MAD2L2, RBM15, RCOR2, ZNF217, TAF9B, CGGBP1, KLF4, SREBF2,
HAND1, HMGB1, NFKB1, CBY1, SF1, PCGF2, HIPK2, TNFSF4, CRY1, KLF10, ZMYND8, MT3, BEND6, ID1, ATF7IP, EID1, NR0B2, KDM5C, BRCA1, CRY2, SOX8, RUNX3, HOXB4, PRAMEF1, POU4F2,
SIRT1, LANCL2, ZNF205, FOXP3, MBD3, PROX1, UBA52, RBBP7, PLK1, ATF3, ZBTB18, CDKN2A, HNRNPAB, IRF8, TRIM22, YEATS2, N4BP2L2, FOXP4, FOXO1, CREG1, MXD4, TXN, MYF6, ZNHIT1, ZFP36,
E2F7, CTCF, HMG20A, SLA2, SFRP2, HDAC8, KDM4A, ORC2, HES3, DEPDC1, PRAMEF6, PPM1A, STRAP, SUDS3, BATF3, THRB, L3MBTL1, NCOA2, AHR, SNW1, APEX1, BCL11A, TOB1, HDAC9, SIN3B,
MYPOP, ZP3, FOXP2, JUN, NKRF, DNMT1, MAGEA1, TBX22, FOXH1, STAT3, ZNF253, RBM15B, TRIM29, MEN1, ARHGAP35, MEF2C, SATB1, KLF5, GATA3, HMGA2, E2F8, TFAP2C, EED, PKIG, DLX1,
ANKRD1, NKAP, WNT5A, WWC3, DRAP1, YWHAQ, ZNF268, MZF1, DLX4, RNF8, SIX1, PRDM13, TFAP2A, HIC2, SIX4, IKZF1, HEY1, TRIM24, FOXO3, ZNF263, ARID1A, COPS2, MYB, SBNO2, ZIC2,
AEBP1, DDX54, TCF7L1, DUSP26, ZNF593, PATZ1, ARX, CREB1, CALCA, SIX3, RBPJ, TGFB1, HELT, DEDD, DOT1L, VPS72, LMO1, HDGF, SFRP1, FABP4, CITED2, TRIB3, CCND1, NEUROG3, RREB1,
NODAL, YWHAB, SRSF2, DKK3, IRF1, HEXIM2, TRAF6, SKOR1, TBX6, HHEX, DAB2, ASXL1, CBX7, TAF1B, PLCB1, KAT8, RIPPLY1, ANKRD33, DACT1, MTERF3, TCF7L2, NRIP2, ESRRA, ZNF12, MESP1,
NKX6-1, SCGB1A1, TAL1, ZNF425, RPS6KA5, MNT, MDFIC, FGFR1, PAXBP1, NKX3-2, H1-5, SIRT5, VHL, DDIT3, MTA1, UIMC1, NR1D1, HSF4, BRD7, NFX1, RRP8, ZNF224, TBX3, PDX1, TBL1XR1,
COMMD7, RELB, BHLHE40, ZNF382, IFNG, SFPQ, PROP1, HOPX, EIF4A2, PRAMEF16, NR6A1, FOXF1, RUNX1T1, KDM2B, PTPRK, GFI1B, MPHOSPH8, NR2C1, HDAC4, TPR, SOX14, ASCL1, INSM1, HDAC2, MLIP,
MTA3, CUX2, CTBP1, IFNL1, PPARA, ATP8B1, ASXL2, FOXJ1, BMAL1, CTNNBIP1, FOXE1, SORBS3, TDP2, DR1, PDE2A, PSEN1, GATAD2A, BRMS1L, CBX5, ZBTB1, PEX14, SETDB1, UBC, TGIF1, NELFE,
ELANE, ETV3, MAPK15, LMCD1, MED1, ZNF540, TXNIP, UBB, EGR1, BRMS1, HES2, CUX1, ZNF703, RARB, HOXD8, CAPN3, MUC1, EAPP, BMP4, PHF12, SALL1, SCAI, SOX3, TRIM33, CHD8,
VEGFA, PARP1, PEX2, TLE5, WWP2, PRMT2, BTAF1, PRAMEF17, FOXN3, HEXIM1, LEFTY1, SOX15, MEIS2, VDR, EHMT1, WDTC1, SNAI2, SUPT4H1, AURKB, NRARP, PRMT5, MYC, CDKN1B, HMGB2, TBL1X,
CENPF, USP3, UBE2D1, SREBF1, PTCH1, ZNF488, YY1, FGFR2, BARX2, ZNF639, URI1, SCRT2, CBX1, LIMS1, TRIM28, TCEAL1, WWTR1, WNT4, TDG, TRPS1, LEF1, EP300, THRA, DEAF1, HIVEP1,
SMARCE1, OLIG2, VLDLR, NCOR1, RCOR1, PSPC1, CBX2, AJUBA, SKI, CCDC85B, PAF1, TLE1, CC2D1A, BAZ2A, EDNRB, HDAC1, FHL2, XPO1, EOMES, KCNIP3, YAP1, ZNF274, FOXM1, PLRG1, GPS2,
FOXD3, WT1, CBX8, PBXIP1, LHX1, UBE2D3, PPP1R13L, BCL6, ZC3H8, MAEL, HCFC2, TONSL, PRDM6, KMT2D, MAF, NDUFA13, WWC1, IRF2BPL, CREM, GLI3, FOXP1, PAX4, NFIA, EDN1, SIAH2,
BIRC5, KAT5, XRCC6, MXD3, SMARCC2, RXRA, ZBTB7A, PIAS1, ZGPAT, YBX3, ZNF496, ZNF423, ILF3, RFC1, E2F1, NR2E1, SUZ12, RLIM, HBE1, DAXX, UXT, HDAC7, ID4, RBBP8, EZH2,
WWP1, TP73, S100A1, NOTCH1, NOTCH2, ZNF350, ZFPM2, GABPA, ZBTB16, DKK1, C1QBP, CIITA, PTH, BCLAF1, TNF, KDM1A, PRDM8, SRC, CPEB3, CBX3, NKX2-1, FBXW11, FOXG1, CDK5, LRRFIP1,
NELFB, FEZF2, OLIG3, UBR2, PPARG, WWC2, ZBED6, PAX2, HIF1AN, RIOX1, CDC73, ETS2, VAX2, NAB1, MBD2, IRF2, NSD2, CELA1, SOX6, ALX1, ZGLP1, ERN2, SOX17, PDGFB, RARA,
NEDD4, CITED1, MTDH, NOSTRIN, HINFP, ZNF8, TBL1Y, SET, HNF1B, MAGED1, PLK3, HOXA2, KCTD1, NONO, ATF5, KAT6B, GATA2, TNFRSF4, WNT10B, FOXC2, ZNF93, ATN1, NELFA, GLIS2, FOXF2,
ZHX2, C1D, EZH1, HDAC5, GREM1, SMYD1, ZNF256, FZD8, TFDP2, HAT1, KAT6A, PRAMEF15, NAB2, ZNF282, THAP7, AXIN1, KDM5B, NR2F6, PAX9, NR2F1, NFATC2, PER1, XRCC5, ZNF675, RYBP,
MTA2, IGBP1, PPM1F, USP47, RING1, JUND, CIC, HDAC10, ID2, BAHD1, HR, DACH1, UHRF1, RBFOX2, MECP2, RSF1, BHLHE41, SOX2, TCF21, ETV6, SIX5, OSR1, SIRT4, RARG, NIF3L1,
DLX2, ARID5A, TLE4, INPP5K, ANKRD2, NEDD4L, EFNA1, FOXK1, HOXC6, EREG, NPAT, MITF, PKIA, HOXC8, ZMYND15, JARID2, PSMC3, CDKN1C, FASLG, SMYD2, ZBTB20, MOSPD1, CRYM, CEBPB, SNX6,
TCEAL7, TRAF7, TBX15, SMAD3, SP3, UBE2I, ZNF202, CD36, FOSB, LOXL3, PAWR, NR1D2, HMX1, SFMBT1, SAP18, RIPPLY3, HMGA1, RTF1, SKIL, ZNF254, FERD3L, SNAI1, HDGFL1, ZNF91, GCLC,
NFIX, MTF2, ZFP90, TAF1D, HESX1, ZNF366, SOX9, FOXA2, REL, PRMT6, FST, TCERG1, GLIS1, OVOL1, CREBZF, BMP2, PER2, CNOT2, DAB2IP, HOXD9, OSR2, FLCN, RNF2, HMBOX1, NCK1,
SPI1, ESR2, HIC1, MAF1, STAT6, POU3F3, RPS27A, SIRT7, WTIP, HIRA, PHB2, LIMD1, NFATC4, HDAC3, TAF7, ENO1, TBX2, CDX2, GCFC2, XCL1, YAF2, BMP7, LGR4, HSBP1, SIRT2
